# enriched in T cells (I) (M7.0)

Organism: Homo sapiens
Source: Blood transcription modules (Li and others, 2014)

Genes (62):
- BCL11B (BCL11 transcription factor B)
- CCL5 (C-C motif chemokine ligand 5)
- CD2 (CD2 molecule)
- CD247 (CD247 molecule)
- CD27 (CD27 molecule)
- CD28 (CD28 molecule)
- CD3D (CD3 delta subunit of T-cell receptor complex)
- CD3E (CD3 epsilon subunit of T-cell receptor complex)
- CD3G (CD3 gamma subunit of T-cell receptor complex)
- CD6 (CD6 molecule)
- CD7 (CD7 molecule)
- CD96 (CD96 molecule)
- EOMES (eomesodermin)
- ETS1 (ETS proto-oncogene 1, transcription factor)
- FLT3LG (fms related receptor tyrosine kinase 3 ligand)
- GATA3 (GATA binding protein 3)
- GIMAP6 (GTPase, IMAP family member 6)
- GIMAP7 (GTPase, IMAP family member 7)
- GNLY (granulysin)
- GPR171 (G protein-coupled receptor 171)
- GZMA (granzyme A)
- GZMB (granzyme B)
- GZMH (granzyme H)
- GZMK (granzyme K)
- GZMM (granzyme M)
- ICOS (inducible T cell costimulator)
- IL32 (interleukin 32)
- IL7R (interleukin 7 receptor)
- ITK (IL2 inducible T cell kinase)
- ITM2A (integral membrane protein 2A)
- KLRB1 (killer cell lectin like receptor B1)
- LAT (linker for activation of T cells)
- LCK (LCK proto-oncogene, Src family tyrosine kinase)
- LEF1 (lymphoid enhancer binding factor 1)
- MAL (mal, T cell differentiation protein (MAL blood group))
- NELL2 (neural EGFL like 2)
- NKG7 (natural killer cell granule protein 7)
- NLRC3 (NLR family CARD domain containing 3)
- PRF1 (perforin 1)
- PRKCH (protein kinase C eta)
- PRKCQ (protein kinase C theta)
- PTPRCAP (protein tyrosine phosphatase receptor type C associated protein)
- RASGRP1 (RAS guanyl releasing protein 1)
- RORA (RAR related orphan receptor A)
- SAMD3 (sterile alpha motif domain containing 3)
- SH2D1A (SH2 domain containing 1A)
- SIRPG (signal regulatory protein gamma)
- SIT1 (signaling threshold regulating transmembrane adaptor 1)
- SLA2 (Src like adaptor 2)
- TARP (TCR gamma alternate reading frame protein)
- TIGIT (T cell immunoreceptor with Ig and ITIM domains)
- TRA (T cell receptor alpha locus)
- TRAC (T cell receptor alpha constant)
- TRAJ17 (T cell receptor alpha joining 17)
- TRAT1 (T cell receptor associated transmembrane adaptor 1)
- TRAV20 (T cell receptor alpha variable 20)
- TRBC1 (T cell receptor beta constant 1)
- TRD (T cell receptor delta locus)
- UBASH3A (ubiquitin associated and SH3 domain containing A)
- XCL1 (X-C motif chemokine ligand 1)
- XCL2 (X-C motif chemokine ligand 2)
- ZAP70 (zeta chain of T cell receptor associated protein kinase 70)
